Phenotype: abnormal fetal cardiomyocyte physiology
Species: Mus musculus
Database: Mouse Genome Informatics, Mammalian Phenotype annotations of single-gene genotypes
Description: any functional anomaly of fetal and neonatal heart cells that undergo proliferation and are not yet terminally differentiated into binucleate or multinucleate cardiac myocytes
Identifier: MP:0011390
Synonyms: abnormal cardiomyoblast physiology; abnormal foetal cardiomyocyte physiology
Parent terms: is a abnormal cardiovascular system physiology
Child terms with annotated genes: abnormal fetal cardiomyocyte proliferation (48); abnormal fetal cardiomyocyte apoptosis (5)

Genes whose perturbation gives this phenotype (6):
- Actn2 (actinin alpha 2): Actn2<em1Kage>/Actn2<em1Kage> PMID:36899856
- Cacna1c (calcium channel, voltage-dependent, L type, alpha 1C subunit): Cacna1c<tm2.1Wac>/Cacna1c<tm2.1Wac> PMID:25368181
- Chd4 (chromodomain helicase DNA binding protein 4): Chd4<em1Flc>/Chd4<em1Flc> PMID:37254794
- Pacsin2 (protein kinase C and casein kinase substrate in neurons 2): Pacsin2<tm1.1Cgn>/Pacsin2<tm1.1Cgn> PMID:29107716
- Ryr2 (ryanodine receptor 2, cardiac): Ryr2<tm1.1Hta>/Ryr2<tm1.1Hta> PMID:9628868
- Ywhae (tyrosine 3-monooxygenase/tryptophan 5-monooxygenase activation protein, epsilon polypeptide): Ywhae<tm1Awb>/Ywhae<tm1Awb> PMID:23071090

Further genes annotated to more specific terms (49):
- Shroom3 (shroom family member 3)
- Fgf16 (fibroblast growth factor 16)
- Tgfbr3 (transforming growth factor, beta receptor III)
- Txnrd2 (thioredoxin reductase 2)
- Tbx20 (T-box 20)
- Sptbn1 (spectrin beta, non-erythrocytic 1)
- Mapk11 (mitogen-activated protein kinase 11)
- Hexim1 (hexamethylene bis-acetamide inducible 1)
- Gata4 (GATA binding protein 4)
- Kras (Kras proto-oncogene, GTPase)
- Ncoa6 (nuclear receptor coactivator 6)
- Fam120b (family with sequence similarity 120, member B)
- Srsf5 (serine and arginine-rich splicing factor 5)
- Foxm1 (forkhead box M1)
- Naca (nascent polypeptide-associated complex alpha polypeptide)
- Gng5 (G protein subunit gamma 5)
- Gas2l3 (growth arrest-specific 2 like 3)
- Calcrl (calcitonin receptor-like)
- Hdac2 (histone deacetylase 2)
- Smarcd3 (SWI/SNF related BAF chromatin remodeling complex subunit D3)
- Cxadr (coxsackie virus and adenovirus receptor)
- Rbp4 (retinol binding protein 4, plasma)
- Fendrr (Foxf1 adjacent non-coding developmental regulatory RNA)
- Igf2 (insulin-like growth factor 2)
- Ppp2r5c (protein phosphatase 2, regulatory subunit B', gamma)
- Bmp10 (bone morphogenetic protein 10)
- Casz1 (castor zinc finger 1)
- Arid2 (AT-rich interaction domain 2)
- Sos1 (SOS Ras/Rac guanine nucleotide exchange factor 1)
- Gys1 (glycogen synthase 1, muscle)
- Nos3 (nitric oxide synthase 3, endothelial cell)
- Fgf9 (fibroblast growth factor 9)
- Adam17 (a disintegrin and metallopeptidase domain 17)
- Hsd11b2 (hydroxysteroid 11-beta dehydrogenase 2)
- Cdkn1b (cyclin dependent kinase inhibitor 1B)
- Gbe1 (1,4-alpha-glucan branching enzyme 1)
- Myh10 (myosin, heavy polypeptide 10, non-muscle)
- Trim29 (tripartite motif-containing 29)
- Hopx (HOP homeobox)
- Slc39a8 (solute carrier family 39 (metal ion transporter), member 8)
- Htr2b (5-hydroxytryptamine (serotonin) receptor 2B)
- Terc (telomerase RNA component)
- Rbpj (recombination signal binding protein for immunoglobulin kappa J region)
- Abl1 (Abl proto-oncogene 1, non-receptor tyrosine kinase)
- Jarid2 (jumonji and AT-rich interaction domain containing 2)
- Nfat5 (nuclear factor of activated T cells 5)
- Hspb7 (heat shock protein family B (small) member 7)
- Chd7 (chromodomain helicase DNA binding protein 7)
- Mycn (Mycn proto-oncogene, bHLH transcription factor)
